Organism: Schizosaccharomyces pombe
Source: PomBase single-locus phenotype annotations

Genes whose perturbation gives this phenotype (8):
- chp1 (heterochromatin (HP1) family chromodomain protein Chp1): chp1delta (deletion, Chromatin immunoprecipitation experiment) PMID:16246721
- swi6 (heterochromatin (HP1) family chromodomain protein Swi6): swi6-115 (amino_acid_mutation, Not assayed or wild type, Chromatin immunoprecipitation experiment) PMID:16246721; swi6delta (deletion, Chromatin immunoprecipitation experiment) PMID:16762840; swi6delta (deletion, Chromatin immunoprecipitation experiment) PMID:15372076; 1 more
- moc3 (DNA-binding transcription factor Moc3): moc3delta (deletion, Chromatin immunoprecipitation experiment) PMID:39747188
- php5 (CCAAT-binding factor complex histone fold subunit Php5): php5delta (deletion, Chromatin immunoprecipitation experiment) PMID:39747188
- clr4 (histone lysine H3-K9 methyltransferase (Suv39) Clr4): clr4delta (deletion, Chromatin immunoprecipitation experiment) PMID:15475954
- swi2 (DNA recombination mediator Swi2): swi2delta (deletion, Chromatin immunoprecipitation experiment) PMID:15537537
- php2 (CCAAT-binding factor complex subunit Php2): php2delta (deletion, Chromatin immunoprecipitation experiment) PMID:39747188
- chp2 (heterochromatin (HP1) family chromodomain protein Chp2): chp2delta (deletion, Chromatin immunoprecipitation experiment) PMID:16246721; chp2delta (deletion, Chromatin immunoprecipitation experiment) PMID:18809570; chp2delta (deletion, Chromatin immunoprecipitation experiment) PMID:39945308

Phenotype: abolished protein localization to heterochromatin at  silent mating-type cassette during vegetative growth {xref="PMID:16762840"}
A cell phenotype observed in the vegetative growth phase of the life cycle in which the localization of a protein to heterochromatin at the silent mating-type cassette is abolished.
Identifier: FYPO:0008153
Synonyms: abolished protein localization to mating-type locus heterochromatin during vegetative growth
Parent terms: is a abolished protein localization to heterochromatin during vegetative growth
